# Positive Regulation of Early Endosome to Late Endosome Transport (GO:2000643)

Organism: Homo sapiens
Source: Enrichr library GO Biological Process 2026
Set type: genes annotated to a Gene Ontology biological process
Resource: http://www.geneontology.org/

Genes (9):
EZR RAB21 VPS11 DAB2 RDX PTPN23 MSN NF2 MTMR2
